Gene-disease associations from all sources, text mining included, DisGeNET
Organism: Homo sapiens

Achondrogenesis type 2: COL2A1, COL1A2, MATN1
Achondrogenesis, type IB (disorder): SLC26A2, DCN, SLC26A3, SLC26A4, SLC26A5
Achondroplasia, Severe, With Developmental Delay And Acanthosis Nigricans: FGFR3, PLCG1, PXN
Achondroplastic dwarfism: FGFR3
Achromatic retinal patches: IFNG, TSC1, TSC2
Achromatopsia 2: CNGA3, CACNA1F
Achromatopsia 5: PDE6C
Achromatopsia incomplete, X-linked: OPN1MW, OPN1LW
Acid Phosphatase Deficiency: ACP2
Acid-Labile Subunit Deficiency: IGFALS, SPSB3
Aciduria: MVK, MRPS2
Acinar cell cystadenoma: AR
Acinar cell tumor: AFP
Acinetobacter Infections: TXN
Acinetobacter bacteraemia: BTBD8
Acinic cell carcinoma of salivary gland: MSANTD3, HTN3, NR4A3, BHLHA15
Acne Conglobata: TLR4
Acne Keloid: MBTPS2
Acne fulminans: GLI3, PAPPA
Acquired C1 inhibitor deficiency: SERPING1, IGHV1-2
Acquired CJD: PRNP
Acquired Factor XIII Deficiency: IL6
Acquired Fanconi syndrome: RBP4
Acquired Hypogonadotropic Hypogonadism: NEUROG3
Acquired Hypoparathyroidism: AIRE, NUDT11
Acquired Language Disorders: DRD2, ANKK1
Acquired Meningomyelocele: MTHFR, SOD1, SOD2, ALDH1A2
Acquired Metabolic Diseases, Nervous System: CPT2, ALDH5A1
Acquired Nephrogenic Diabetes Insipidus: AQP2, AVPR2, PRKCA
Acquired Neuromyotonia: HINT1, CNTNAP2, CNTN2, LGI1
Acquired Polyneuropathy: EPO, SCP2, PNPLA6
Acquired Protein S Deficiency: PROS1, TFPI, F2, PROC
Acquired amegakaryocytic thrombocytopenia: THPO, EVPL
Acquired angioedema: SERPING1, KNG1, ACE, AGT
Acquired anomaly of tongue: FGF10, PPM1F
Acquired antithrombin III deficiency: SERPINC1
Acquired atrophy of ovary: CDK2
Acquired clubfoot: EIF4A3, SLC26A2, PRL
Acquired communicating hydrocephalus: SLC9A3R1
Acquired cystic disease associated renal cell carcinoma: XRCC1, HILPDA
